Organism: Homo sapiens
Source: Rat Genome Database disease ontology annotations
Evidence codes: IAGP association of genotype and phenotype

Genes annotated directly (1):
- NUP160 (nucleoporin 160): IAGP from ClinVar; IAGP from OMIM; IAGP from ClinVar PMID:17576681; 2 more

Disease: nephrotic syndrome type 19
A familial nephrotic syndrome that has material basis in compound heterozygous mutation in the NUP160 gene on chromosome 11p11.
Identifier: DOID:0080394
Synonyms: NPHS19; NUP160-related condition
Parent terms: is a autosomal recessive disease; is a familial nephrotic syndrome
